Relations of Homo sapiens AHCYL2 in MSigDB transcription factor motif sets, through Pathway Commons

AHCYL2 has its expression controlled by DDIT3; MAZ; PITX2; PPARA; SPZ1.